# 4-Amino-6-(trifluoromethyl)benzene-1,3-disulfonamide

Organism: Homo sapiens
Source: DSigDB
Evidence: Therapeutic Target Database

Inhibitor (4):
- CA12 (carbonic anhydrase 12)
- CA14 (carbonic anhydrase 14)
- CA4 (carbonic anhydrase 4)
- CA6 (carbonic anhydrase 6)
